Disease: 3MC syndrome 3
Species: Xenopus laevis
Database: Alliance of Genome Resources disease annotations
Description: A 3MC syndrome that has material basis in a compound heterozygous mutation in the COLEC10 gene on chromosome 8q24.
Identifier: DOID:0060577
Synonyms: 3MC3; COLEC10-RELATED CONDITION; facial clefting syndrome, Gypsy type; Malpuech facial clefting syndrome; Malpuech syndrome
Parent terms: is a 3MC syndrome; is a congenital heart disease; is a Developmental Disabilities
Evidence codes: IEA electronic annotation

Associated genes (1):
- colec10.S (collectin subfamily member 10 S homeolog): implicated via orthology, IEA based on COLEC10 (Hsa)
